Set: intermediate stratum of r10Ve
Species: Mus musculus
Database: Enrichr library Allen Brain Atlas
Set type: genes expressed above or below the brain average in a brain structure
Resource: http://www.brain-map.org/

Up-regulated or higher (301):
Acoxl, Acsf3, Adam28, Adamts5, Adamts6, Adap2, Afm, Agpat2, AKR1C4, Alox15, Angptl7, Ankrd60, Arhgap30, Arl9, Arsi, Art5, Ascc3, Atp1a4, Avpr2, Bard1, Bcar3, Best2, Bgn, Bloc1s1, Bmx,
Bpifa1, Bst1, Btg4, C11ORF70, C11ORF84, C12ORF66, C12ORF71, C12ORF73, C14ORF39, C16ORF95, C17ORF97, C18ORF25, C1ORF100, C1ORF116, C7ORF25, C9ORF85, C9ORF89, Ca13, Caps2, Carns1, Cavin4, Cbx1, Ccdc158, Cd177, Cd82,
Cenpk, Cep57, Cep70, Chmp2b, Chrdl1, Chrna9, Chrne, Cldn17, Clec12a, Clec1a, Cnot6, Col9a3, Cop1, Cox18, Cpsf4, Ctnna3, Ctsk, Cutc, Cyp2r1, Dab2, Dcaf4, Dis3l, Dnai2, Dock7, Dsg1a,
Elmo3, Entpd5, Epha2, Erbb3, Erich6b, Ermap, Etv4, Exoc3, Eya4, F2rl2, Fam111a, Fam76b, Fap, Fbln2, Fen1, Fezf1, Ffar2, Fiz1, Folr1, Fzd4, Gas2, Gata5, Gcc2, Gdpd3, Gen1,
Gfus, Ggn, Gk2, Gkn1, Glod5, Glud1, Glyat, Gpr21, Grik4, Gstcd, Gulp1, Gzmk, H2aj, Hars2, Herc6, HIST2H2BF, Hoxa2, Hoxb5, Hoxc9, Hp, Hsd17b1, Hus1, Igfbp3, Igsf1, Il1a,
Il36b, Ing5, Ino80c, Intu, Iqsec3, Itgbl1, Jpt2, Kcna7, Kcnk5, Kctd5, KIAA0825, Kl, Krt5, Krt81, Lcn6, Lpar6, Lsm6, Lyg1, Lyzl6, Marchf3, Matcap1, Mbd3l1, Cblif, Mmp14, Morc4,
Mr1, Mrgprd, Mrm1, Mrm2, Mrrf, Msh4, Msx1, Mxra8, Naa30, Ndor1, Neurl3, Nfam1, Nrf1, Nphs2, Nrm, Nrtn, Nsun6, Nup210l, Oas1b, Oip5, Oit3, Or13d1, Or4k2, Osbpl1a, Osgepl1,
Papolb, Patl2, Pawr, Pax8, Pbk, Pcdh9, Pcdhb11, Pcsk4, Pfkfb1, Pglyrp1, Pgs1, Phox2b, Pipox, Pla2g12a, Plcd4, Plin4, Pnliprp1, Polg2, Polm, Ppil1, Prf1, Prim1, Prox2, Prss35, Prss42,
Ptgfr, Ptpn7, Ptprcap, Pwwp3b, Rdh12, Rgn, Rhod, Rilp, Ripk2, Ripk4, Rnase11, Robo4, Runx3, Sap18, Sart1, Scara5, Sdcbp2, Sec31b, Sema5b, Septin10, Serpinb13, Sertad4, Shc4, Shcbp1, Shld2,
Six5, Slamf1, Slc13a3, Slc16a9, Slc25a35, Slc40a1, Slc43a1, Slc46a2, Slc7a13, Slco1c1, Smyd1, Sox14, Sp110, Spata22, Spns3, Spz1, Stat5a, Stk36, Stk4, Sumo3, Suox, Svep1, Svopl, Taar9, Taf2,
Taf4b, Tas1r3, TAS2R41, Tbc1d16, Tc2n, Tcp11x2, Tex12, Tex9, Thumpd2, Timm17a, Tlr1, Tmc7, Tmed6, TMEM110-MUSTN1, Tmem168, Tmem171, Tmem181a, Tnfsf13b, Tomm40, Topors, Traf3ip2, Tram1l1, Trem1, Trim31, Troap,
Trpc7, Tssk2, Ttc24, Uba1, Uba7, Upk3b, Ush1c, Usp25, Vax2, Vpreb3, Wdr41, Wfdc9, Wnt5b, Xkr8, Zan, Zbtb39, Zbtb40, Zbtb49, Zc3h8, Zfp354c, Zfp518b, Zkscan2, ZNF275, ZNF438, ZNF595,
ZNF729

Down-regulated or lower (300):
Acsl5, Aimp1, Aire, Aknad1, Amfr, Ankrd46, Apbb3, App, Arfgap2, Arhgap21, Arhgef18, Ark2c, Arl2bp, Arl4c, Arl5c, Arl6ip5, Asb13, Atf4, Atg9b, Atp11b, Atp5pb, Atp6v0b, Atp6v0d1, Atp6v1b2, Atp6v1e1,
Atxn7, Bag2, Bbs2, Bcl2l1, Bex1, Bltp1, Brms1l, C19ORF53, C5ORF34, C6ORF222, Cacybp, Cadm4, Camsap2, Cav3, Cbln2, Cbx7, Cct5, Cdadc1, Cdh10, Cep170, Cer1, Cert1, Cgref1, Chl1, Chmp2a,
Chodl, Churc1, Cirsr, Ckb, Clcn3, Cmbl, Cnot1, Cnot3, Col6a2, Commd10, Cops6, Crabp1, Ctbp1, Ctps1, Cyc1, Cyp46a1, Daam1, Dclre1b, Dctn3, Dctn4, Ddx24, Disp2, Dmtf1, Dnajc10, Dnajc14,
Dnajc15, Dnajc6, Dvl1, Dym, Dync1li1, Dynlrb1, Eea1, Egln3, Eif5a, Elavl2, Enpp3, Ercc1, Ergic1, Etnk1, Fam135a, Fbxo9, Fbxw11, Fgf16, Fgf3, Fkbp3, Flrt1, Fmo2, Fry, Fxr1, Gart,
Gnao1, Golm2, Got1, Gps1, Gramd1a, Grn, Gstp1, Guk1, Herc1, Hsp90aa1, Igsf8, Il18bp, Ilf3, Ip6k1, Ipo4, Irak1, Kcna4, Kdm4c, Kif23, Kin, Klf7, Kpnb1, Kremen1, Lamp1, Lmod3,
Lmtk3, Lonp1, Lrrc41, Lrrc45, Lrrtm4, Lyrm4, Mansc1, Marchf10, Marchf6, Mars1, Mdh2, Mdm4, Mdp1, Me2, Mea1, Med19, Men1, Mlana, Morf4l1, Mrpl17, Mrpl21, Mrpl4, Mrpl50, Mrps26, Mtch1,
Mthfr, Myh14, N4bp1, Nacc1, Nbea, Ncdn, Ndel1, Ndrg3, Ndufa9, Ndufb10, Nectin2, Neil1, Nek7, Neu4, Nfu1, Nipal3, Nipsnap1, Nob1, Nudcd1, Ocln, Otos, Palm, Pcbp4, Pdcd6, Pdcl2,
Pfkm, Phf12, Phlda1, Pip4k2b, Pja2, Pkia, Pkm, Plpp2, Polb, Ppef2, Ppp1r11, Ppp1r14c, Ppp1r1b, Ppp1r37, Prep, Prickle2, Prkacb, Prmt2, Prph, Psma5, Psme3ip1, Ptdss1, Ptp4a3, Ptprn, Rab11fip3,
Rab11fip4, Rab13, Rab1a, Rab3c, Rab3gap1, Rab3gap2, Ralyl, Ranbp1, Ranbp10, Rbm34, Rbm38, Rchy1, Reps1, Rfwd3, Snurf, Rpap3, Rpl13a, Rpl19, Rps11, Rps15a, RSPH3, Rtn1, S1pr1, Scn2b, Sdhb,
Selenow, Serbp1, Sfxn3, Sim2, Sirt1, Six1, Slc1a2, Slc25a11, Slc25a32, Smarcd3, Smg7, Sncb, Snrpb2, Snrpn, Sorl1, Sos1, Spcs1, Spryd3, Srp72, Stard3nl, Stau2, Stk38, Strap, Stx5a, Sult4a1,
Swi5, Syt14, Tbc1d13, Tcea2, Tcta, Tecr, Tef, Telo2, Tgfbr3, Thoc3, Thsd1, Tle3, Tmeff2, Tmem183a, Tmem38a, Tmem63b, Tmx2, Tnfaip8l1, Tnr, Tpd52l1, Trafd1, Trim32, Trim39, Trmt2a, Trpt1,
Tspoap1, Ttc1, Tubgcp3, Tubgcp6, Ube2c, Ube2k, Uchl1, Unc80, Uqcrc1, Use1, Usp4, Usp9x, Vps53, Vti1b, Wnt8a, Wrnip1, Xiap, Ydjc, Ywhag, Zdbf2, Zfp830, ZNF286A, ZNF780A, ZNF804B, Zwint
